microRNA set: Dync1i1
Species: Mus musculus
Database: miEAA, miRTarBase mature

microRNAs (1):
- mmu-miR-15a-5p
